Organism: Homo sapiens
Source: ChIP-Atlas target genes
Method: ChIP-seq peaks within 1 kb of the transcription start site, averaged over public experiments; at most 1,000 genes are listed

Genes ranked by mean peak score (1000):
INTS9, HMBOX1, GORAB, BIRC3, TSPAN33, LSR, ZNF585A, PSRC1, BPNT1, GBA1, COQ8B, STK17A, STXBP3, ZSWIM9, LIG1, UBAP2, SF3B5, FXYD3, ZNF225, SCYL3, PAF1, VMAC, NDUFA11, RNF182, SRP9,
PLEKHB1, SKIDA1, HSD3B7, NFATC4, CSNK1A1, CHCHD3, ARHGEF4, TSACC, CCT3, RTKN, FAF1, PTPN4, GET4, ZNF576, IRGQ, ZSWIM7, TTC19, RWDD2A, PGM3, UQCC6, KRTAP4-5, CRTC2, NRN1L, MYO3A, ECI1,
CPLANE2, SLC2A12, ZNF3, DNAAF3, TRMT6, MCM8, SLC35A4, APBB3, RPL18A, EIF3L, ANKRD54, SP1, NACA, FREM2, CSTF1, AURKA, TBC1D32, ZNF566, ZNF527, FBXL18, RNF11, ATP6V1C2, RABGAP1, METTL16, BROX,
AIDA, SPATA31J1, ALKBH2, EFCAB10, GRHL3, CREM, HIBCH, TBCB, POLR2I, FAM135A, PAFAH2, POLI, TRAPPC3, MAP7D1, ZNF790, ZNF345, PLK5, THAP5, DNAJB9, MTIF2, TEX19, ATG4C, THAP7, NFKBIL1, ATP6V1G2,
LRRC8B, CEP350, POU4F1, KDM3A, VWA5B1, DMAC2, PRSS57, SLC19A1, KHDRBS1, TJP2, SWSAP1, SUFU, ACTR1A, DHX16, ARL17B, ARL17A, FAM227B, DTWD1, RBPJ, MIB2, ASXL2, ZKSCAN2, USP45, UQCRFS1, TSEN34,
MBOAT7, RPS12, KDF1, VPS29, RAD9B, SNRNP48, ZNF284, SQOR, PICALM, PRXL2B, KRT80, CKMT1B, CAPN7, ADAMTSL2, APLN, PBXIP1, TTI2, AIG1, GTF2H3, EIF2B1, TMEM102, COPRS, SPATA4, SETD1A, STK11IP,
SZT2, MED8, CCDC107, STUM, SP2, HERC5, CDK13, LIPG, CCDC86, ARF1, TMEM82, CGN, ARL4A, SAFB2, PDE4B, KSR2, HAP1, ORAI3, COQ10A, TRIM10, STXBP4, COX11, CTNNBIP1, DLK2, KRI1,
CALCOCO2, SIRT2, NFKBIB, CACUL1, SCAMP2, ADRA1A, NCR3LG1, G3BP1, WDR6, CC2D1B, ZCCHC18, RTTN, MXD1, CENPH, CLIC5, INHBE, SKAP2, PRKAR1A, VPS13C, APEH, WTAP, SOD2, HOXC6, HOXC4, UCP2,
UQCC3, LBHD1, TNFAIP8, PSMB5, STX1A, GRAMD2A, PGAP2, GRAMD2B, STAT6, SCARB1, BCAR3, DUSP6, USP53, FBXO16, CFLAR, EFCAB14, NDUFA2, IK, TRAPPC4, RPS25, ABHD14B, ABHD14A-ACY1, ABHD14A, WDR73, CCDC38,
AMDHD1, MGAT1, H2BC26, H2AC25, SSX2IP, NSUN4, RAB5B, CAAP1, KRTAP9-1, TRIM25, NUDT17, FUBP1, DNAJB4, PTK6, LAMB3, CSNK1G2, MSH5, ZNF570, ZNF569, TXLNB, SLC68A1, MCM7, AP4M1, ERCC1, SSH2,
EFCAB5, ADCK5, CBX8, ANKHD1-EIF4EBP3, ANKHD1, EFHC1, SNX2, POLR1B, CUL4B, FXYD6-FXYD2, FXYD6, WASF2, CEMIP, ZNF585B, ZNF461, PKNOX1, ENTPD1, ATP5F1B, MAP2K1, NUDT7, HEXB, USP24, DDX42, CCDC47, PLD6,
FA2H, EID2B, TRMO, PREPL, CAMKMT, SMARCC2, ZNRF3, MANF, EIF3D, ARG2, PCM1, H2BC21, H2AC21, H2AC20, MRPS11, MRPL46, CACNB3, ITGB8, TXNIP, INSL6, GPR137, SUPT7L, SLC4A1AP, MAST2, ZNF155,
GLTP, SLC16A2, TUBGCP3, DDAH2, CKMT1A, EHMT2, C2, VAC14, ZBTB8B, ISOC1, CEP126, ATP2B4, GCDH, AKTIP, SDSL, RHOU, MTHFR, CLCN6, PKP2, WDR35, UQCRC1, LOC728392, CRY1, FBXO9, TIMM17B,
SLC25A23, PQBP1, ZNF771, RBM12, EXD2, CPNE1, BTBD9, PLEKHA4, TIA1, GPC6, ZDHHC12, UFC1, KRTAP4-4, RBM34, POLR2E, USP36, NPHP1, TMEM263, PKM, RIMOC1, AVPR1B, LYSMD3, DUSP22, ASF1B, ABRACL,
IL17RD, GGTA1, CAT, ARNT, PHLDB3, RGS9, PNRC2, NBPF3, KCNK13, ERBB2, CRELD1, DGCR8, FYCO1, PRR3, GNL1, FADD, GFI1, ZNF536, TSPYL4, TMX3, PRR19, PAFAH1B3, DSE, CCDC102B, TSGA10,
C2orf15, USE1, PSME1, RAVER1, ZNF184, TOR3A, TMEM266, SEC24D, TMEM62, GTPBP10, CYP4F11, ITGB3BP, EFCAB7, C1orf174, MST1, VCPIP1, CCDC12, C8orf44-SGK3, ZBTB20, UBR1, KCNAB2, SENP1, PFKM, RIMBP3C, RIMBP3B,
GPANK1, CSNK2B, SNRPA, ACTMAP, ZNF774, LARP4, SNRPD3, GUCD1, DESI2, ZNF331, MARCHF9, KANSL2, IKZF5, ACADSB, SMIM14, NUP107, EGR3, PIP4K2B, MED11, MAX, TIPRL, LOXL1, WIPF2, CDKL5, ASAH2B,
DNPH1, DNAJC18, SARAF, ECE1, UCHL5, TMBIM4, RO60, RABEP2, MTR, RIMBP3, PPM1H, BEST2, MIA3, DAZAP2, SPAG4, RPS19, NEURL1, LPIN3, TMEM217, TBC1D22B, SWI5, HK1, GOLGA2, ACHE, VPS72,
HEBP2, FDXR, DIS3L2, KRTAP4-12, CCR7, SPEF2, JMJD1C, MC5R, MAP3K12, PPOX, ZSCAN16, CASC3, RAI14, SPDYE14, SPDYE10, AP3M2, FAM111A, JPT1, IRF1, TMEM255B, SEMA4C, HIKESHI, CYB5R4, ZSCAN20, PPP1R3B,
VSIR, SIN3A, NDUFB8, KHNYN, GGT1, CBLN3, SPOP, PAAF1, COA4, TRAPPC5, RASGEF1A, ATP5MC3, RDH14, MOV10, GOLGA6L4, SLC44A5, DEGS1, ERLIN1, ARFGEF2, ZRANB2, CSTF2T, LMCD1, PIP4P1, CITED1, SCAPER,
LRBA, PHF19, ALKBH5, SLCO4C1, NLGN1, POLB, PARP8, INO80B, HAUS5, SPAG5, DPAGT1, ATXN7L2, SF3A3, SASH1, LRRC1, CIC, NANP, CALY, AGO3, FAF2, DGKE, C17orf67, RPP40, PLAC8, FANCL,
ARHGAP20, UBL7, LAMA5, KAT6B, GPATCH8, PRDX1, JARID2, ADAMTS6, ZNF865, PALS1, MDGA1, MIER1, KLHDC4, FLNA, RSPH1, MARK2, XPC, LSM3, LBR, GINS3, TBC1D10A, SELENOT, PRKCA, MAL2, DGKH,
ZNF700, TTC9, TMED5, CCDC18, SSTR2, REEP4, PPP1R3E, PAXBP1, HMSD, ZNF773, PHYKPL, RABGAP1L, ZER1, TSNAXIP1, RETREG1, RANBP10, NOP2, ZSCAN18, TMEM170A, QTRT2, KCTD13, CCDC191, THRB, SNAPC5, SALL2,
PDE8B, ATP6V0E2, MNAT1, KRTAP4-2, FNDC3A, LTBP4, BRD7, GTPBP3, SQSTM1, RSPH4A, PAWR, ARSA, AHNAK, LRRC8C, MTUS1, FBXW8, ZNF233, TMED1, MAGI1, MSTO1, LHX9, EIF3M, CNN3, TBXA2R, SCCPDH,
F11R, DMBX1, TRAPPC2, OFD1, MEF2C, SEMA3A, ERCC4, BTN3A2, ZNHIT6, PDCD6, TIAL1, RNF227, PTPRU, OCLN, DPF1, PTPN6, CHMP7, MTMR14, MIEF2, UBE2E1, RUFY4, DOC2A, KNTC1, ARF3, ZFAND1,
SLC25A16, WFS1, TUBB2B, FBLIM1, TUBA1A, NONO, SYNGR3, SMC1A, RIBC1, DSEL, STRADA, PA2G4, HINT3, MTPN, LUZP6, TSC22D4, PDE11A, DPM2, C6orf136, TMEM100, LAMTOR3, IREB2, FNTB, HNRNPUL1, COL6A1,
ZNF829, ZNF568, IFTAP, MARCHF5, CPEB3, AIFM1, SFXN4, SLC29A3, RTL5, PAX3, HSPBP1, SNCA, SLC25A28, KCNS3, MED14, GPRC5A, SPRING1, RNFT2, PHLDA3, KRTAP4-9, MAP1S, KRTAP9-2, ISL2, RYBP, MTAP,
GLO1, DCTN6, HSD17B14, ZNF260, RIF1, MRPL33, ARPC1A, ATG5, SPICE1, VOPP1, SULF1, IFNAR1, EIF4EBP1, CHLSN, NFKBIE, PAK1IP1, C6orf52, SPACA6, LRRN3, ARHGEF28, STK38, GMDS, ATP11B, ZNF223, LCK,
ZNF571, ZNF540, UBFD1, GOLGA6L3P, EARS2, RFX1, FADS3, TAF12, SYTL1, RNF144B, PNPO, PACC1, CENPN, BNIP1, PCCB, JTB, ATAD2, SMIM10L2B, MAGED4B, MAGED4, DNAH14, AKAP19, ARIH1, ZFP14, ZDBF2,
TMEM59, RTN3, GTF2H5, URB2, TAF5L, CDH15, SMG8, RRM1, NEK2, SIM1, FDPS, ATG14, ZBTB43, VAT1L, PPP1R3G, MDM4, ADAM12, STX16, H3-3B, BANP, ANK3, LGR6, NPNT, BET1, TSHZ2,
RBL1, FOXO3B, ADSL, RHOT2, DAPK3, CCDC59, NQO1, CC2D1A, BRME1, TEX2, PARP1, C16orf89, AMZ2, SEMA6D, GPT2, PLOD1, CTDSPL2, SIRT4, ZNF529, ZNF382, BAIAP2L1, RTN4, CHMP2B, PLCXD1, MCM4,
IFT172, CATSPERG, SLK, SAXO1, RRAGA, SLC26A4, POC5, KAAG1, DCDC2, YARS1, S100PBP, LGALS8, C15orf62, TBK1, SNX17, KRTAP9-9, EIF2B4, CHMP2A, LDHB, TRIM56, ST6GALNAC5, GUCY1A1, ASGR2, ADAMTS10, CELF1,
NYX, GALR3, M6PR, KLRG1, FBXW2, SHISAL2B, ATG2A, CPT2, HS2ST1, E2F5, CRYBB2, MPC2, KPNA6, DCAF6, ACAD9, PRPF39, WHAMM, TMX4, TMEM98, P4HA1, ITSN1, CRYZL1, TMEM9, ATXN2, TMEM248,
RPL26L1, ZNF850, WNT1, GPR85, EFCAB12, BMS1, AP1M1, RESF1, GSE1, ZNF226, IQCH, AAGAB, ZNF286A, ZMPSTE24, NOLC1, TRIM14, RYR1, GNG10, NT5C3B, MRPL34, KLHL10, ATP5MC2, SIRT1, REEP3, NUF2,
UFD1, ERAP1, CDC45, TYSND1, LRRC23, KRTAP9-7, ATP9A, RAC1, ITGA6, FZD4, ZNF471, UBE2QL1, SCRN3, PROP1, PDE10A, CIRSR, ZNF567, TSTD1, SLC50A1, STOX1, KIAA1217, ZNF565, ZNF146, ZFC3H1, TNFRSF10B,
THAP2, MRS2, CACHD1, WDR62, THAP8, SLC16A1, RNF7, PALLD, ABHD4, ZSCAN25, POLR2J3, DLG1, CBR4, ACTN2, ZBTB6, WDR36, POU2F1, MED23, HIP1, ZNF45, NR4A2, C2CD2, RIOX2, JOSD2, ZNF383,
ELF1, VGLL4, TBC1D9, PRDM4, NEK7, EIF2B3, CDK5RAP1, TNPO1, CCDC112, ZZEF1, CYB5D2, ESAM, AK4, ZNF33A, LCN10, DIS3L, CD300A, UPRT, SFT2D2, NME1-NME2, NME1, GAPDH, TM9SF3, PTPA, EPC2,
CRAT, SYT17, PDZD9, MED6, HERPUD2, ABCC5, TACO1, NAT1, STRN, SLC27A4, FBXW11, BLOC1S2, ZDHHC16, SRP19, EXOSC1, EPS15L1, CA11, SERPINI1, PPIC, PDCD10, HOOK1, FOXO4, ANXA9, ZNF583, FOXO3,
ACADS, RPL10, CFAP298-TCP10L, CFAP298, RAB7B, FCSK, KIF26A, GUF1, CMTM3, SLX4, SLCO5A1, ZBTB45, VPS53, TMEFF2, SIVA1, POLR1D, LNX2, C2CD5, TAF1D, SLC35C1, IGIP, BKGD, MYL12A, IDS, RBM18,
MRRF, MRPL39, TUFT1, ITFG2, IGDCC4, ODAD2, UBR7, RPF2, GON7, GNAT2, AMPD2, SEC23B, CCDC187, VPS33A, TECPR2, CINP, TRIM37, TMED7-TICAM2, TMED7, SAXO6, DNAJC14, TAB1, RERG, INSYN2A, HAGH

Factor: SCRT1 (scratch family transcriptional repressor 1)
